OMIM Gene-Disease Associations
Organism: Homo sapiens
Source: Harmonizome
Disease- or phenotype-causing gene mutations for heritable human diseases or phenotypes curated from biomedical publications

ELANE (neutropenia, cyclic)
BMP4 (microphthalmia, syndromic 6)
ELOVL4 (?spinocerebellar ataxia 34)
GULOP (scurvy; OMIM mapping confirmed by DO. [SN]. (Human Disease Ontology, DOID_13724))
FLRT3 (hypogonadotropic hypogonadism 21 with anosmia)
SASH1 (dyschromatosis universalis hereditaria 1)
EGF (hypomagnesemia 4, renal)
BMND7, BMND8, COL1A1, LRP5 ({osteoporosis}; Reduction of bone mass without alteration in the composition of bone, leading to fractures. Primary osteoporosis can be of two major types: postmenopausal osteoporosis (OSTEOPOROSIS, POSTMENOPAUSAL) and age-related or senile osteoporosis. (Experimental Factor Ontology, EFO_0003882))
PDE6D (?joubert syndrome 22)
AKT2 (hypoinsulinemic hypoglycemia with hemihypertrophy)
NRCLP5 ({narcolepsy 5})
GALT (galactosemia; A carbohydrate metabolic disorder that involves a defect in galactose metabolism resulting in toxic levels of galactose 1-phosphate in various tissues. (Human Disease Ontology, DOID_9870))
STQTL16 ({stature qtl 16})
FSCN2 (retinitis pigmentosa 30)
SPTB (elliptocytosis-3)
CHN1 (duane retraction syndrome 2)
CDHR1 (retinitis pigmentosa 65)
TCTN1 (joubert syndrome 13)
STQTL22 ({stature qtl 22})
ANC (?anal canal carcinoma; An anal canal cancer that derives_from epithelial cells. (Human Disease Ontology, DOID_6126))
STQTL18 ({stature qtl 18})
RP2 (retinitis pigmentosa 2)
SHOX (leri-weill dyschondrosteosis)
IDUA (mucopolysaccharidosis is)
RAF1 (leopard syndrome 2)
AVP (diabetes insipidus, neurohypophyseal)
MUC1 (medullary cystic kidney disease 1)
RDH5, RLBP1 (fundus albipunctatus; A fundus dystrophy that is characterized by discrete uniform white dots over the entire fundus with greatest density in the midperiphery and no macular involvement. (Human Disease Ontology, DOID_11105))
SDHAF2 (paragangliomas 2)
SOS1 (fibromatosis, gingival)
